# Peeling skin syndrome type B

Organism: Homo sapiens
Source: Orphanet rare diseases and associated genes

A form of generalized peeling skin syndrome (PSS) characterized by superficial patchy peeling of the entire skin with underlying erythroderma, pruritus, and atopy.

Associated genes (1):
- CDSN (corneodesmosin): disease-causing germline mutation(s)

Identifier: ORPHA:263553
Parent terms: is a Generalized peeling skin syndrome
